Organism: Caenorhabditis elegans
Source: Gene Ontology annotations
Aspect: molecular function
Evidence codes: IBA biological aspect of ancestor; IEA electronic annotation

Genes annotated directly (2):
- asns-1 (Asparagine synthetase): enables, IEA; IBA
- asns-2 (Asparagine synthetase): enables, IEA; IBA

GO term: asparagine synthase (glutamine-hydrolyzing) activity
Catalysis of the reaction: ATP + L-aspartate + L-glutamine = AMP + diphosphate + L-asparagine + L-glutamate.
Identifier: GO:0004066
Parent terms: is a carbon-nitrogen ligase activity, with glutamine as amido-N-donor
